Organism: Homo sapiens
Source: Harmonizome dataset GeneRIF Biological Term Annotations
Set type: biological term
Association: gene-biological term associations from literature-supported statements describing functions of genes
Measurement: association by literature curation

Genes (26):
- RIMS2 (regulating synaptic membrane exocytosis 2)
- CRISP2 (cysteine rich secretory protein 2)
- MARCKS (myristoylated alanine rich protein kinase C substrate)
- SYT6 (synaptotagmin 6)
- PLA2G2D (phospholipase A2 group IID)
- SPA17 (sperm autoantigenic protein 17)
- ZP3 (zona pellucida glycoprotein 3)
- NOX5 (NADPH oxidase 5)
- SPACA4 (sperm acrosome associated 4)
- ZPBP2 (zona pellucida binding protein 2)
- STXBP1 (syntaxin binding protein 1)
- ZP2 (zona pellucida glycoprotein 2)
- ZP4 (zona pellucida glycoprotein 4)
- HSPA5 (heat shock protein family A (Hsp70) member 5)
- RXFP1 (relaxin family peptide receptor 1)
- HYAL3 (hyaluronidase 3)
- PLD1 (phospholipase D1)
- ZPBP (zona pellucida binding protein)
- ZP1 (zona pellucida glycoprotein 1)
- RAB3A (RAB3A, member RAS oncogene family)
- UNC13A (unc-13 homolog A)
- MPDZ (multiple PDZ domain crumbs cell polarity complex component)
- PRKCB (protein kinase C beta)
- RIMS1 (regulating synaptic membrane exocytosis 1)
- SPACA1 (sperm acrosome associated 1)
- PTMA (prothymosin alpha)

Gene list: acrosomal
